Organism: Drosophila melanogaster
Source: FlyEnrichr library GO Biological Process 2018
Set type: genes annotated to a Gene Ontology biological process

Genes (10):
- heix (heixuedian)
- Hsc70-5 (Heat shock protein 70 cognate 5)
- Letm1 (Leucine zipper and EF-hand containing transmembrane protein 1)
- Marf (Mitochondrial assembly regulatory factor)
- Miga (Mitoguardin)
- Mitofilin (mitofilin)
- Opa1 (Optic atrophy 1)
- Pmi (Pmi)
- prel (preli-like)
- Slimp (Seryl-tRNA synthetase-like insect mitochondrial protein)

Set: cell part morphogenesis (GO:0032990)
